Organism: Homo sapiens
Source: Enrichr library DGIdb Drug Targets 2024
Set type: protein targets of a drug or compound
Resource: https://dgidb.org/

Genes (9):
GRIA1, GRIA2, GRIA3, GRIA4, GRIK1, GRIK2, GRIK3, GRIK4, GRIK5

Gene list: TEZAMPANEL
